altered response to cns ischemic injury
Mus musculus (genes given as human orthologs), Harmonizome dataset MPO Gene-Phenotype Associations

altered response to lack of adequate blood flow, due to trauma or disease, to support the normal functioning of a tissue in the central nervous system (Mammalian Phenotype Ontology, MP_0003075)

Link: http://www.informatics.jax.org/searches/Phat.cgi?id=MP:0003075
Set type: phenotype
Association: gene-phenotype associations from phenotyping studies of knockout mice
Measurement: association by various assays depending on phenotype

Genes (66):
ADORA2A, APOE, AQP4, C3, CACNA1A, CAMK2A, CAV1, CD1D, CD40, CD40LG, CDKN1A, CNR1, CNTF, CST3, CX3CL1, DAPK1, DCR, EGR1, ENTPD1, F11, F12, F2RL1, FAIM2, FOLH1, GPX1,
GPX3, GSN, HERPUD1, HSPA1B, HYOU1, IL10, IL18, ITGAM, ITPRIP, KCNK2, MAPK8IP1, MMP9, NBEAL2, NDRG4, NEIL3, NFE2L2, NOS1, NOS2, NOTCH3, NOX4, OLFM1, PANX2, PLA2G4A, PLAT, PLD1,
PPIF, PRKCD, PSPN, PTGER2, PTGS2, RTN4R, SLC8A3, SNTA1, STIM2, STIP1, TLR2, TLR4, TMBIM6, UCP2, UNG, VWF
